# regulation of tolerance induction

Organism: Homo sapiens
Source: Gene Ontology annotations
Aspect: biological process
Evidence codes: IDA direct assay; IEA electronic annotation

Any process that modulates the frequency, rate, or extent of tolerance induction.

Genes annotated directly (1):
- HMGB1 (high mobility group box 1): involved in, IDA PMID:18631454; IEA

Further genes annotated to more specific terms (15):
- BTLA (B and T lymphocyte associated)
- LILRB2 (leukocyte immunoglobulin like receptor B2)
- TGFBR2 (transforming growth factor beta receptor 2)
- IRAK3 (interleukin 1 receptor associated kinase 3)
- FOXJ1 (forkhead box J1)
- HAVCR2 (hepatitis A virus cellular receptor 2)
- IL2RA (interleukin 2 receptor subunit alpha)
- PHLPP1 (PH domain and leucine rich repeat protein phosphatase 1)
- TNFRSF14 (TNF receptor superfamily member 14)
- NR5A2 (nuclear receptor subfamily 5 group A member 2)
- LILRB4 (leukocyte immunoglobulin like receptor B4)
- HLA-B (major histocompatibility complex, class I, B)
- CLC (Charcot-Leyden crystal galectin)
- HLA-G (major histocompatibility complex, class I, G)
- FOXP3 (forkhead box P3)

Identifier: GO:0002643
Parent terms: is a regulation of immune system process
Regulates: regulates tolerance induction
Child terms with annotated genes: positive regulation of tolerance induction (7); regulation of central tolerance induction (1); regulation of tolerance induction to self antigen (1); regulation of tolerance induction dependent upon immune response (3); regulation of B cell tolerance induction (2); regulation of T cell tolerance induction (12); regulation of lymphocyte anergy (6); regulation of macrophage tolerance induction (1)
